Relations of Homo sapiens SCPEP1 in curated interaction databases, through Pathway Commons

SCPEP1 interacts with ACADSB (BioGRID) [PMID 35831314]; ADAMTS4 (BioGRID) [PMID 33961781]; ALDH7A1 (BioGRID) [PMID 22863883]; AP1M1 (BioGRID) [PMID 35831314]; ASNS (BioGRID) [PMID 22863883]; ATP6AP2 (BioGRID) [PMID 33961781]; BAG5 (BioGRID) [PMID 35831314]; BAP1 (BioGRID) [PMID 35446349]; BIRC3 (BioGRID) [PMID 30948266]; BRICD5 (BioGRID) [PMID 33961781]; C15orf39 (BioGRID) [PMID 33961781]; CADM4 (BioGRID) [PMID 33961781]; CANX (BioGRID) [PMID 33961781, 35271311]; CAP1 (BioGRID) [PMID 35831314]; CASP7 (BioGRID) [PMID 35831314]; CCDC85C (BioGRID) [PMID 33961781]; CCT5 (BioGRID) [PMID 35831314]; CD2AP (BioGRID) [PMID 26344197]; CTU1 (BioGRID) [PMID 33961781]; CTU2 (BioGRID) [PMID 33961781]; DAG1 (BioGRID) [PMID 35831314]; DLD (BioGRID) [PMID 35831314]; DPYSL2 (BioGRID) [PMID 35831314]; EMP3 (BioGRID) [PMID 33961781]; EPRS1 (BioGRID) [PMID 35831314].
SCPEP1 interacts with FASN (BioGRID) [PMID 35831314]; FBXL17 (BioGRID) [PMID 31560077]; FURIN (BioGRID) [PMID 33961781]; GALNT16 (BioGRID) [PMID 33961781]; GMCL1 (BioGRID) [PMID 33961781]; HSCB (IntAct/BioGRID) [PMID 28380382]; HSPA5 (BioGRID) [PMID 35831314]; HSPA8 (BioGRID) [PMID 35831314]; HSPA9 (BioGRID) [PMID 35831314]; IARS1 (BioGRID) [PMID 35831314]; IGF2R (BioGRID) [PMID 33961781]; IMPA1 (BioGRID) [PMID 26344197]; IMPA2 (BioGRID) [PMID 26344197]; ITIH2 (BioGRID) [PMID 33961781]; KARS1 (BioGRID) [PMID 35831314]; KLK15 (BioGRID) [PMID 33961781]; MARS1 (BioGRID) [PMID 35831314]; NAT14 (BioGRID) [PMID 33961781]; NCR3 (BioGRID) [PMID 33961781]; NCR3LG1 (BioGRID) [PMID 33961781]; NT5C1A (BioGRID) [PMID 33961781]; NUDC (BioGRID) [PMID 35831314]; PCP4 (BioGRID) [PMID 33961781]; PLD6 (BioGRID) [PMID 35007762]; PPA2 (BioGRID) [PMID 26344197].
SCPEP1 interacts with PPP1CA (BioGRID) [PMID 22863883]; PRDX6 (BioGRID) [PMID 26344197]; PUS1 (BioGRID) [PMID 35831314]; RANBP1 (BioGRID) [PMID 35831314]; S100A2 (BioGRID) [PMID 35831314]; SELENOT (BioGRID) [PMID 33961781]; SEPTIN8 (BioGRID) [PMID 35831314]; SETD3 (BioGRID) [PMID 35831314]; SH2D3A (BioGRID) [PMID 33961781]; SLC26A6 (BioGRID) [PMID 33961781]; STAP1 (BioGRID) [PMID 33961781]; STK24 (BioGRID) [PMID 22863883]; STK26 (BioGRID) [PMID 22863883]; TANK (IntAct/BioGRID) [PMID 30561431]; TBCB (BioGRID) [PMID 22863883]; TEX101 (IntAct/BioGRID) [PMID 30097533]; TGOLN2 (BioGRID) [PMID 35696571]; TUBA1A (BioGRID) [PMID 22863883]; TUBB (BioGRID) [PMID 22863883]; TUFM (BioGRID) [PMID 35831314]; TWF2 (BioGRID) [PMID 22863883]; XPO1 (BioGRID) [PMID 22863883, 35831314]; YWHAE (BioGRID) [PMID 22863883]; ZC2HC1A (BioGRID) [PMID 35831314]; ZNF460 (BioGRID) [PMID 33961781].
SCPEP1 interacts with ZNF507 (IntAct/BioGRID) [PMID 28514442].